# Hdac1 (histone deacetylase 1)

Organism: Rattus norvegicus
Source: TransmiR v3, literature

Repressed microRNAs (1):
- rno-mir-182: H9C2, ChIP; PMID 35289769
